Curated Gene Ontology annotations of one organism
Evidence codes: ISS sequence or structural similarity

mitochondrial inner membrane (cellular component, GO:0005743)
- MT-ND3 (NADH-ubiquinone oxidoreductase chain 3): located in, ISS

NADH dehydrogenase (ubiquinone) activity (molecular function, GO:0008137)
- MT-ND3: enables, ISS

mitochondrial electron transport, NADH to ubiquinone (biological process, GO:0006120)
- MT-ND3: involved in, ISS

Organism: Scotinomys teguina
